Microdipodops pallidus: curated Gene Ontology annotations
Source: UniProt-GOA
Evidence codes: ISS sequence or structural similarity

mitochondrial inner membrane (cellular component, GO:0005743)
- MT-CYB (Cytochrome b): located in, ISS
